# RBMY1J

Organism: Homo sapiens
Source: miEAA, miRTarBase mature

microRNAs (3):
- hsa-miR-5585-3p
- hsa-miR-3121-5p
- hsa-miR-570-3p
